PMC4936987 F4
Homo sapiens, Enrichr library PFOCR Pathways 2023

Study: PMC4936987
Set type: genes read from a pathway figure of a published paper
Resource: https://pfocr.wikipathways.org/

Genes (10):
ACO1, ACO2, DLAT, DLD, DLST, FH, FLNB, IDH2, IDH3G, OGDH
